GO term: purine-containing compound salvage
Species: Candida albicans SC5314
Database: Gene Ontology annotations
Description: Any process that generates a purine-containing compound, any nucleobase, nucleoside, nucleotide or nucleic acid that contains a purine base, from derivatives of them without de novo synthesis.
Identifier: GO:0043101
Parent terms: is a metabolic compound salvage; is a purine-containing compound biosynthetic process
Child terms with annotated genes: purine ribonucleoside salvage (3); purine nucleotide salvage (7); purine nucleobase salvage (2)
Aspect: biological process
Evidence codes: ISS sequence or structural similarity

Genes annotated directly (1):
- PRS1 (ribose phosphate diphosphokinase subunit): acts upstream of or within, ISS PMID:8553701

Further genes annotated to more specific terms (11):
AAH1, ADO1, APT1, CAALFM_C113270WA, CAALFM_C203360WA, CAALFM_C307490WA, CAALFM_CR00350WA, HPT1, ISN1, NPT1, PNP1
